microRNA set: ZYG11A
Species: Homo sapiens
Database: miEAA, NPInter mature

microRNAs (61):
hsa-miR-548j-5p, hsa-miR-136-3p, hsa-miR-632, hsa-miR-4261, hsa-miR-1260a, hsa-miR-548b-3p, hsa-miR-367-3p, hsa-miR-4310, hsa-miR-3176, hsa-miR-555, hsa-miR-548i, hsa-miR-654-3p, hsa-miR-190b-5p, hsa-miR-29b-2-5p, hsa-miR-548w, hsa-miR-488-3p, hsa-miR-141-3p, hsa-miR-148b-3p, hsa-miR-30e-3p, hsa-miR-380-3p, hsa-miR-1260b, hsa-miR-320e, hsa-miR-559, hsa-miR-1183, hsa-miR-29b-1-5p,
hsa-miR-93-3p, hsa-miR-20b-3p, hsa-miR-203a-3p, hsa-miR-503-5p, hsa-miR-548c-3p, hsa-miR-153-3p, hsa-miR-3128, hsa-miR-130b-3p, hsa-miR-4288, hsa-miR-127-3p, hsa-miR-212-3p, hsa-miR-132-3p, hsa-miR-544b, hsa-miR-3148, hsa-miR-105-3p, hsa-miR-200a-3p, hsa-miR-150-3p, hsa-miR-218-1-3p, hsa-miR-548d-3p, hsa-miR-548k, hsa-miR-186-3p, hsa-miR-4307, hsa-miR-374a-3p, hsa-miR-627-5p, hsa-miR-548h-5p,
hsa-miR-302f, hsa-miR-924, hsa-miR-190a-5p, hsa-miR-548a-5p, hsa-miR-494-3p, hsa-miR-548n, hsa-miR-148a-3p, hsa-miR-1178-3p, hsa-miR-1226-3p, hsa-miR-218-2-3p, hsa-miR-3163
